# heparan sulfate N-sulfotransferase activity

Organism: Xenopus laevis
Source: Gene Ontology annotations
Aspect: molecular function
Evidence codes: IEA electronic annotation; ISS sequence or structural similarity

Catalysis of the reaction: 3'-phosphoadenylyl sulfate + alpha-D-glucosaminyl-[heparan sulfate](n) = adenosine 3',5'-bisphosphate + 2 H+ + N-sulfo-alpha-D-glucosaminyl-[heparan sulfate](n).

Genes annotated directly (4):
- ndst1.L (N-deacetylase/N-sulfotransferase (heparan glucosaminyl) 1 L homeolog): enables, IEA
- ndst1.S (N-deacetylase/N-sulfotransferase (heparan glucosaminyl) 1 S homeolog): enables, IEA; ISS
- ndst2.L (N-deacetylase/N-sulfotransferase (heparan glucosaminyl) 2 L homeolog): enables, IEA
- ndst4.S (N-deacetylase/N-sulfotransferase (heparan glucosaminyl) 4 S homeolog): enables, IEA

Identifier: GO:0015016
Synonyms: [heparan sulfate]-glucosamine N-sulfotransferase activity; [heparan sulphate]-glucosamine N-sulphotransferase activity; desulfoheparin sulfotransferase activity; heparin-glucosamine N-sulfotransferase activity; heparitin N-sulfotransferase activity; heparitin N-sulphotransferase activity
Parent terms: is a heparan sulfate sulfotransferase activity
